Organism: Homo sapiens
Source: ChEA3 tissue library, heart
Content: genes co-expressed with the factor in samples of this tissue

Co-expressed genes (300):
ARFIP1, ATG12, ANKRA2, TMCO1, ABI1, CHMP5, MTDH, UBLCP1, FKBP7, YWHAB, UFM1, PGRMC2, PIGX, ODR4, CTBS, CETN2, COPS2, RIOK2, URI1, BLOC1S2, MBD4, FBXO11, LZTFL1, PPP2R5E, GTF2H5,
ERP44, RAB11A, PDGFC, DYNC1I2, SCFD1, PLRG1, RAB1A, CNIH1, ALG5, OGFOD1, RSPRY1, SNX2, CYP2R1, RBM7, FBXO33, TBPL1, EEF1AKMT1, DERL2, UBL3, DIMT1, CDKL3, BBS7, PPIL4, PTGR1, TM9SF2,
SYF2, YME1L1, CAAP1, DCAF10, CHMP2B, ATG5, GGNBP2, CCDC112, ZMAT2, RWDD4, NEMF, MTCH2, EIF2AK1, SFT2D1, RNF141, MED7, NKAPD1, C10orf88, RLIG1, FAM3C, FBXO4, SUMO1, CSNK1G3, IMPACT, GGPS1,
SRP72, TXNRD3, AIMP1, ANAPC10, RABGEF1, RABEPK, ALG2, ORMDL1, LCA5, DRAM2, C4orf33, IFT57, PRMT2, VCF1, KATNA1, SDF2, RAB2A, AGA, MEAF6, SREK1IP1, GTF2F2, EIF2S2, TSN, CRIPT, EAPP,
C1orf50, ZC3H15, NAT1, CCDC174, ATG4C, PIGM, COX19, EIF3J, PERP, BUB3, IFT25, CNOT7, NUCB2, PPP1R8, RNF170, LSM8, SUB1, DENND10, ANKRD49, RPS6KC1, LAMTOR3, GOLT1B, OPN3, CCZ1, CEP15,
MYNN, CLINT1, GNAQ, CFAP36, ZCRB1, PUS3, IFT74, BBS4, EXTL2, RABIF, METTL4, FBXO22, NDFIP2, PPP3CA, TIPRL, LEPROT, PTS, ZCCHC9, IER3IP1, C1D, MINDY3, MESD, MARCHF5, SERP1, C1orf74,
COG6, PGM2, SCOC, GRSF1, VPS26A, SNRNP27, TENT4B, PSMA4, NT5C3A, GPATCH11, CCNY, SNAPC3, AAGAB, NSL1, MAP3K7, RPS27L, TXN, DNAJC25, TM9SF3, ATP6AP2, FYN, CCNDBP1, DENR, ZKSCAN5, SPATS2L,
METAP2, SNX7, EI24, PTPMT1, GMCL1, TCEAL9, VPS4B, ABRAXAS2, FRG1, POMP, LTO1, PYROXD1, SRPK2, FRG1CP, UBE2K, DORIP1, SNX24, RIT1, PHAX, IFT52, BAG2, AZI2, TRAPPC13, ZDHHC7, SMNDC1,
RP11-345J4.5, NUDCD2, PPP1R21, KCNMB3, WDR5B, RIPK2, GOPC, AP3S1, ARL4A, ZNF226, RAB9A, NAA35, GNAI1, ATXN10, TXNDC9, TLK1, ADK, PSMD5, PWP1, MZT1, CNIH4, CETN3, FAM114A2, YIPF6, BLOC1S5,
HARBI1, CALM2, TEX30, BBIP1, C14orf119, CWF19L2, FSAF1, CCDC25, APTX, RPAP3, SLC35A1, TP53RK, SLC35H1, RBIS, ARB2A, ATMIN, TMEM267, FRG1DP, PGM2L1, SRP54, SKAP2, SHLD3, NSA2, SELENOT, GOLGA5,
TSLIG2, TMEM79, ATG7, COMMD6, GFPT1, USP48, CKLF, RRM2B, C1orf52, VPS35, SEC61G, ATP6V1H, WIPF2, BFAR, EEF1AKMT2, AP3B1, ACTR3, MED31, PSMC6, BTG3, FIP1L1, NEDD1, RAP1GDS1, NUFIP1, GINM1,
GTPBP8, SNRPB2, RP11-49K24.6, CTR9, RMND1, SDC2, IMMP2L, PFN2, SSR1, MORN2, BBS9, TIGAR, GTPBP4, TRIM23, MIER1, HNRNPLL, MSL3, CLNS1A, PRELID3B, ZNF285, THG1L, C18ORF21, DYNLT3, PFDN4, SPCS2

Transcription factor: FAM200B (zinc finger BED-type containing 11)
